Nop56p-associated pre-rRNA complex (human)
Homo sapiens, Enrichr library CORUM

Set type: subunits of a protein complex or assembly
Resource: http://mips.helmholtz-muenchen.de/genre/proj/corum/

Genes (104):
- RPL11 (ribosomal protein L11)
- EEF1A1P24 (eukaryotic translation elongation factor 1 alpha 1 pseudogene 24)
- RPS2P51 (ribosomal protein S2 pseudogene 51)
- RPS15A (ribosomal protein S15a)
- NOP56 (NOP56 ribonucleoprotein)
- RPL9P25 (ribosomal protein L9 pseudogene 25)
- RPS8 (ribosomal protein S8)
- RPS29P16 (ribosomal protein S29 pseudogene 16)
- EBNA1BP2 (EBNA1 binding protein 2)
- ILF3 (interleukin enhancer binding factor 3)
- RPL10AP6 (ribosomal protein L10a pseudogene 6)
- RPL37A (ribosomal protein L37a)
- RPLP1 (ribosomal protein lateral stalk subunit P1)
- HNRNPM (heterogeneous nuclear ribonucleoprotein M)
- RPL36 (ribosomal protein L36)
- RPL28 (ribosomal protein L28)
- RPL10P6 (ribosomal protein L10 pseudogene 6)
- RPL6P10 (ribosomal protein L6 pseudogene 10)
- RPL15P22 (ribosomal protein L15 pseudogene 22)
- RPL17P36 (ribosomal protein L17 pseudogene 36)
- TOP1 (DNA topoisomerase I)
- RPL31P49 (ribosomal protein L31 pseudogene 49)
- SNU13 (small nuclear ribonucleoprotein 13)
- LOC440577
- RPL27 (ribosomal protein L27)
- SCYL2 (SCY1 like pseudokinase 2)
- LYAR (Ly1 antibody reactive)
- YBX1 (Y-box binding protein 1)
- FBL (fibrillarin rRNA 2'-O-methyltransferase)
- RPL12P19 (ribosomal protein L12 pseudogene 19)
- EEF2 (eukaryotic translation elongation factor 2)
- NAP1L1 (nucleosome assembly protein 1 like 1)
- RPS16 (ribosomal protein S16)
- IGF2BP1 (insulin like growth factor 2 mRNA binding protein 1)
- RPL18 (ribosomal protein L18)
- RPL26P16 (ribosomal protein L26 pseudogene 16)
- RPL23A (ribosomal protein L23a)
- HNRNPA1P7 (heterogeneous nuclear ribonucleoprotein A1 pseudogene 7)
- RPL24P6 (RPL24 pseudogene 6)
- RPL7P16 (ribosomal protein L7 pseudogene 16)
- RPS11P5 (ribosomal protein S11 pseudogene 5)
- LOC653881
- RPL7AP70 (ribosomal protein L7a pseudogene 70)
- RPL22P11 (ribosomal protein L22 pseudogene 11)
- PWP1 (PWP1 homolog, endonuclein)
- SRP14P1 (SRP14 pseudogene 1)
- RPL8 (ribosomal protein L8)
- ILF2 (interleukin enhancer binding factor 2)
- NUCLEOLIN (nucleolin multifunctional protein)
- RBM28 (RNA binding motif protein 28)
- RPS6 (ribosomal protein S6)
- BRIX1 (biogenesis of ribosomes BRX1)
- RPL21P53 (ribosomal protein L21 pseudogene 53)
- RPL14 (ribosomal protein L14)
- DDX21 (DExD-box helicase 21)
- RPL29P12 (ribosomal protein L29 pseudogene 12)
- ACTG2 (actin gamma 2, smooth muscle)
- RPS17 (ribosomal protein S17)
- DHX9 (DExH-box helicase 9)
- RPS3A (ribosomal protein S3A)
- U2AF1 (U2 small nuclear RNA auxiliary factor 1)
- H1-10 (H1.10 linker histone)
- SNORA7A (small nucleolar RNA, H/ACA box 7A)
- RPS13P2 (ribosomal protein S13 pseudogene 2)
- RPS18P5 (ribosomal protein S18 pseudogene 5)
- H1-3 (H1.3 linker histone, cluster member)
- RPL18AP6 (ribosomal protein L18a pseudogene 6)
- RSL1D1 (ribosomal L1 domain containing 1)
- RPL4P5 (ribosomal protein L4 pseudogene 5)
- RPL35 (ribosomal protein L35)
- H2BC14 (H2B clustered histone 14)
- RPS7 (ribosomal protein S7)
- RPL19 (ribosomal protein L19)
- ACTA2 (actin alpha 2, smooth muscle)
- SLC25A5P8 (solute carrier family 25 member 5 pseudogene 8)
- MYBBP1A (MYB binding protein 1a)
- RPS12P9 (ribosomal protein S12 pseudogene 9)
- GNL3 (G protein nucleolar 3)
- RPL13P12 (ribosomal protein L13 pseudogene 12)
- RPL23P6 (ribosomal protein L23 pseudogene 6)
- TCOF1 (treacle ribosome biogenesis factor 1)
- RPL36AP37 (ribosomal protein L36a pseudogene 37)
- RPL5P1 (ribosomal protein L5 pseudogene 1)
- NOP58 (NOP58 ribonucleoprotein)
- TUFM (Tu translation elongation factor, mitochondrial)
- TUBB1 (tubulin beta 1 class VI)
- SRPK1 (SRSF protein kinase 1)
- RPL35A (ribosomal protein L35a)
- HNRNPU (heterogeneous nuclear ribonucleoprotein U)
- RPL39 (ribosomal protein L39)
- LUC7L2 (LUC7 like 2, pre-mRNA splicing factor)
- RPS15 (ribosomal protein S15)
- RPS24 (ribosomal protein S24)
- U2AF2 (U2 small nuclear RNA auxiliary factor 2)
- RPL30 (ribosomal protein L30)
- RPLP0 (ribosomal protein lateral stalk subunit P0)
- RPS23 (ribosomal protein S23)
- RPS9 (ribosomal protein S9)
- RPS14 (ribosomal protein S14)
- RPLP2 (ribosomal protein lateral stalk subunit P2)
- TUBA1A (tubulin alpha 1a)
- RPL13AP5 (ribosomal protein L13a pseudogene 5)
- NOLC1 (nucleolar and coiled-body phosphoprotein 1)
- RPL27A (ribosomal protein L27a)
